# HOXD13-18407260-invivo in developing limbs-mouse

Organism: Mus musculus (genes given as human orthologs)
Source: Harmonizome dataset ChEA Transcription Factor Binding Site Profiles
Set type: transcription factor binding site profile
Association: gene-transcription factor binding site profile associations from low-throughput or high-throughput transcription factor functional studies
Measurement: association by data aggregation

Genes (174):
ABCF1, ABHD2, ABI2, ABTB3, ACLY, ACVR1C, ADA, AFF1, AGAP1, ANAPC4, ANGPT4, ANK1, ANO2, ARID2, BARX1, BAZ1B, BMP2, BMP4, BTG2, CCAR1, CCNG1, CDC42EP3, CDH12, CENPF, CENPI,
CFP, CHD9, CHN2, CILK1, COL11A1, COL18A1, COL4A1, COX5A, CSMD3, CTNNBL1, DACH1, DCP1B, DIAPH3, DICER1, DLC1, DMRT1, DPP8, DSCR10, DTNA, EDEM1, EDIL3, EI24, EIF4G2, EMX1, EMX2,
EPHA7, ERAS, ESD, ESX1, EVC, EVC2, FBN1, FBXL3, FBXO9, FERMT3, FOXC1, FOXL2, FOXN1, FRMD4A, GABRB3, GKN1, GNG2, GPR160, GPR180, GPS2, H4C14, H4C6, HAND2, HDDC3, HES7,
HOXA7, HPSE2, HSD17B4, ICE2, IGF1R, IL20RA, IL4R, INTS6, ITGB8, JARID2, KLK2, LEMD3, LGMN, LHX9, LOX, LUZP4, MAML1, MDGA2, MDN1, MEA1, MGST3, MPZL1, MXRA5, NAALADL2, NAP1L1,
NEIL2, NELL2, NLGN1, NODAL, NOL4, NPTN, NR5A2, NRSN1, NTN4, OPA1, ORC4, PAX6, PCDHGB1, PCM1, PCNA, PGAM1, PIAS2, PITX3, POT1, PRSS12, RAB33A, RAB37, RAB3C, RAF1, REM1,
RGS2, RHBDL2, RNF34, RNF40, RP9, RPL30, SCGN, SENP1, SIX3, SLC7A2, SLF1, SMPDL3A, SMYD5, SORBS2, SORCS2, SOX14, SPHK1, SSPN, STAB2, STK38L, SUFU, TAF11, TBC1D5, TBP, TBX15,
TENT5C, TES, THG1L, THOC1, TIAM1, TLL1, TRAPPC10, TRIM7, TRIM8, TTK, UBE2F, UBE2L3, UNG, UPP1, USP13, USP48, WDR1, WDR4, WDTC1, XAB2, YIPF3, ZNF12, ZNF160, ZNF516

Study: PMID:18407260
